# TG(15:0/20:2n6/22:5(7Z,10Z,13Z,16Z,19Z))

Organism: Homo sapiens
Source: Harmonizome dataset HMDB Metabolites of Enzymes
Set type: metabolite
Association: protein-metabolite associations by manual literature curation
Measurement: association by literature curation

Genes (34):
- APOA1 (apolipoprotein A1)
- MOGAT1 (monoacylglycerol O-acyltransferase 1)
- CD36 (CD36 molecule (CD36 blood group))
- MOGAT3 (monoacylglycerol O-acyltransferase 3)
- DGAT1 (diacylglycerol O-acyltransferase 1)
- LIPC (lipase C, hepatic type)
- PNLIPRP1 (pancreatic lipase related protein 1)
- CPT1A (carnitine palmitoyltransferase 1A)
- LIPA (lipase A, lysosomal acid type)
- CPT2 (carnitine palmitoyltransferase 2)
- APOE (apolipoprotein E)
- DGAT2 (diacylglycerol O-acyltransferase 2)
- P4HB (prolyl 4-hydroxylase subunit beta)
- SLC27A1 (solute carrier family 27 member 1)
- MOGAT2 (monoacylglycerol O-acyltransferase 2)
- CETP (cholesteryl ester transfer protein)
- LIPG (lipase G, endothelial type)
- APOB (apolipoprotein B)
- APOC3 (apolipoprotein C3)
- LPL (lipoprotein lipase)
- MGLL (monoglyceride lipase)
- LIPE (lipase E, hormone sensitive type)
- LIPF (lipase F, gastric type)
- PNLIP (pancreatic lipase)
- CES1 (carboxylesterase 1)
- PNLIPRP2 (pancreatic lipase related protein 2 (gene/pseudogene))
- MTTP (microsomal triglyceride transfer protein)
- PNPLA3 (patatin like domain 3, 1-acylglycerol-3-phosphate O-acyltransferase)
- CEL (carboxyl ester lipase)
- APOA4 (apolipoprotein A4)
- APOA5 (apolipoprotein A5)
- CPT1B (carnitine palmitoyltransferase 1B)
- PNPLA4 (patatin like domain 4, phospholipase and triacylglycerol lipase)
- PLB1 (phospholipase B1)

Link: http://www.hmdb.ca/metabolites/HMDB43479
